MIR1181 (Homo sapiens): relations recorded in curated interaction databases

MIR1181 interacts with FBXO6 (BioGRID) [PMID 22268729].